Organism: Rattus norvegicus
Source: miRecords validated targets

Validated targets (3):
- Casp9 (caspase 9): PMID 17715156; PMID 21406115
- Col1a1 (collagen type I alpha 1 chain): PMID 21769867
- Hcn2 (hyperpolarization activated cyclic nucleotide gated potassium and sodium channel 2): PMID 17516552

microRNA: rno-miR-133a
